TSHZ1 human tf ARCHS4 coexpression
Homo sapiens, Enrichr library ARCHS4 TFs Coexp

Set type: genes whose expression correlates most with the named gene across public RNA-seq samples
Resource: http://amp.pharm.mssm.edu/archs4

Genes (299):
RP11-161H23.8, WAS, VSTM2L, SUGT1P2, TECTA, ANKZF1, MRPL40, RAB6B, RP11-229A12.2, RP11-959F10.5, INSYN1, DVL3, HOXC9, AC073333.1, GABRB1, RNF187, ATP5MGP3, TIGD5, PDCD7, RPL13P2, TM2D1, ADCYAP1, ATP6V1G2, RPS7P1, GDI1,
HSPA8P1, RP11-241J12.3, ZNF836, RP4-575N6.2, HOXC6, RP11-566K11.2, TSR2, RPL36AP10, RPL15P21, HPS4, GLIS1, POLRMT, DAZAP1, SCRT2, ACRV1, SUDS3P1, GOLT1A, ZNF578, RP11-277B15.1, SLC26A1, DTX1, DNAJC27, ZNF366, RHBDD3, RPL5P33,
IQSEC2, NPIPA1, DGKQ, ADHFE1, MAPT, RSPH14, FHOD3, MEF2D, ZNF784, CCDC85A, AC005229.5, APC2, HOXA4, DGCR5, CHST10, ZEB2P1, VSTM2B, CPOX, SAPCD1, AC006445.6, ZNF224, HIP1R, ZFHX2, CEP164, DHX40P1,
ZNF384, AC007563.4, ELFN1, RP11-809N15.3, ATP5MG, GRIN2D, PCDHGA3, OGDHL, REPS1, RP11-235D19.2, ACVR1B, DPYSL4, PCGF2, AC007881.4, GALC, DPYSL3, PCDHB10, HOXD9, TRIM67, PEAK1, DUSP26, PMVK, BTN3A2, PUS3, JAM3,
MAP2K4P1, HSPE1P13, RP1-191J18.65, EPHB3, VDAC1P4, PRKN, RP11-544A12.5, TDRKH, FBRSL1, TTI1, USP42, PLCH2, TTBK1, HOXD8, AC104308.2, FABP5P11, PPIAP20, SAP30L, CELF5, EEF1DP7, ARMC12, SLCO5A1, AC104843.3, EPB41L1, RP11-812I20.2,
RP11-793K1.1, RP11-274B21.1, FTH1P7, OSBPL8, TACR1, TIMM9P2, RPSAP43, CKLF-CMTM1, RP11-142L4.2, FAM222A, TCAF1, RAPH1, C1orf21, ULK3, ZEB1, NRBP2, RPL31P41, APBA2, RP11-447H19.4, MYPOP, CNRIP1, NR2C2, MAN1A2, C1orf226, KCNA7,
H3P36, RPL36AP55, SRSF11, RPL15P3, ARHGEF9, GALNT8, JPH4, MXRA7, ZBTB46, RP11-94D20.1, RPL3P10, GNAZ, FHIT, RP13-977J11.5, CCNI2, AC009977.1, SCN3A, RP11-430L17.1, USP35, DENND11, CTBP1, AC005086.1, GHSR, RP11-747H12.5, HSD17B7,
FAM78B, OR6K1P, ADCK2, RPL32P33, AC010980.2, DNPH1, TMLHE, BRD1, KNDC1, ZHX1-C8orf76, RPL30P11, CATSPERQ, CEP89, RP11-436H11.1, ABAT, POU4F1, HNRNPA3P14, PRPS1, RPL5P12, HDAC7, RP11-546B8.6, CMTR2, KAT14, ATP6V0C, RP11-296P7.4,
AC005251.3, ZNF71, ACTR1A, CDIPT, TLR9, HOXC8, SRRM3, SLIT1, RPL35P8, RP11-1042B17.1, MAB21L2, TRBV13, C9orf40, AHDC1, UBE2QL1, SPAAR, RALBP1, HOXB8, AKT3, RP11-4M23.4, RPL21P24, ACTG1P17, SLC35G5, ENO2, FAM221B,
UNCX, RBBP6, AP000687.1, HOXB5, PTMAP4, MAEA, CIR1P2, FBXL22, NPFF, AP4M1, THRA, FAM3A, GNB1, MMP23B, NEFM, ARHGEF4, NLGN2, TSSC2, EIF3KP1, MYT1, CHCHD2, CAMK2N2, FTH1P16, MTERF4, HINT1P1,
ZNF592, RP11-2J18.1, HOXA10, C8orf58, RP11-39E3.4, H3P16, CCDC14, DBT, CHRNB2, MSL1, RASA4, RP11-160C18.2, RP11-231C14.4, GAL3ST4, KMT2A, RPS15AP12, NDUFAB1P1, KIF3C, VPS37D, MRFAP1, RPS27P29, MZT2B, RP11-345J4.6, MED13P1, RP11-25I15.1,
AP004290.1, GPC2, RP11-77K12.7, HSPE1P4, HNRNPA1P60, TADA2B, RP1-21O18.3, METAP1D, RP11-425L10.1, CHST8, RPS15AP40, CACNA1H, NFASC, SPOCK2, GS1-531I17.3, ALG1L2, MSANTD2, RP11-563H6.1, ZFTA, LMTK3, FAAP24, NPIPA3, SKOR1, HOXB9
